# spastic ataxia 4

Organism: Drosophila melanogaster
Source: Alliance of Genome Resources disease annotations
Evidence codes: IEA electronic annotation

A spastic ataxia that is characterized by cerebellar ataxia, spasticity, dysarthria and optic atrophy, has material basis in homozygous mutation in the MTPAP gene on chromosome 10p11.

Associated genes (1):
- MTPAP (mitochondrial poly(A) polymerase): implicated via orthology, IEA based on MTPAP (Hsa)

Identifier: DOID:0050943
Synonyms: MTPAP-RELATED CONDITION; spastic ataxia 4, autosomal recessive; SPAX4
Parent terms: is a autosomal recessive disease; is a spastic ataxia
